Organism: Rattus norvegicus
Source: Alliance of Genome Resources disease annotations
Evidence codes: IEA electronic annotation

Associated genes (1):
- Rras2 (RAS related 2): implicated via orthology, IEA based on RRAS2 (Hsa)

Disease: Noonan syndrome 12
A Noonan syndrome characterized by macrocephaly, facial anomalies including hypertelorism, downslanting palpebral fissures, and low-set ears, and other Noonan syndrome features that has material basis in heterozygous mutation in the RRAS2 gene on chromosome 11p15.2.
Identifier: DOID:0112170
Synonyms: NS12; RRAS2-RELATED CONDITION
Parent terms: is a autosomal dominant disease; is a Noonan syndrome
